Organism: Homo sapiens
Source: Gene Ontology annotations
Aspect: biological process
Evidence codes: IDA direct assay; IEA electronic annotation; IMP mutant phenotype; ISS sequence or structural similarity

Genes annotated directly (9):
- HDGF (heparin binding growth factor): involved in, IDA PMID:26845719
- FGFR2 (fibroblast growth factor receptor 2): involved in, ISS
- TAL1 (TAL bHLH transcription factor 1, erythroid differentiation factor): involved in, IMP PMID:20855495
- FGF1 (fibroblast growth factor 1): involved in, IDA PMID:20145243
- SHH (sonic hedgehog signaling molecule): involved in, IDA PMID:11331587
- HTR2B (5-hydroxytryptamine receptor 2B): involved in, ISS; IEA
- SIRT2 (sirtuin 2): involved in, ISS; IEA
- NKX3-1 (NK3 homeobox 1): involved in, IMP PMID:20855495
- CSPP1 (centrosome and spindle pole associated protein 1): involved in, IMP PMID:19129481

Shown not to apply (1):
- HDGF : involved in, IDA PMID:26845719

Further genes annotated to more specific terms (47):
- ARF6 (ARF GTPase 6)
- AURKB (aurora kinase B)
- AURKC (aurora kinase C)
- BIRC5 (baculoviral IAP repeat containing 5)
- CDC14A
- CDC14B
- CDC14C
- CDC25B
- CDC42
- CDC6
- CDCA8
- CENPV (centromere protein V)
- CHMP3 (charged multivesicular body protein 3)
- CIT (citron rho-interacting serine/threonine kinase)
- CUL3 (cullin 3)
- CXCR5 (C-X-C motif chemokine receptor 5)
- DRD2 (dopamine receptor D2)
- DRD3 (dopamine receptor D3)
- ECT2 (epithelial cell transforming 2)
- EXOC7 (exocyst complex component 7)
- GIPC1 (GIPC PDZ domain containing family member 1)
- INCENP (inner centromere protein)
- KIF14 (kinesin family member 14)
- KIF20B (kinesin family member 20B)
- KIF23 (kinesin family member 23)
- LBH (LBH regulator of Wnt signaling pathway)
- MAP10 (microtubule associated protein 10)
- MRGPRX2 (MAS related GPR family member X2)
- NUP62 (nucleoporin 62)
- OPN1LW (opsin 1, long wave sensitive)
- OPN1MW (opsin 1, medium wave sensitive)
- OR1A2 (olfactory receptor family 1 subfamily A member 2)
- OR2A4 (olfactory receptor family 2 subfamily A member 4)
- PKN2 (protein kinase N2)
- PKP4 (plakophilin 4)
- PRKCE (protein kinase C epsilon)
- RAB11A (RAB11A, member RAS oncogene family)
- RAB11FIP3 (RAB11 family interacting protein 3)
- RACGAP1 (Rac GTPase activating protein 1)
- RHOA (ras homolog family member A)
- RXFP3 (relaxin family peptide receptor 3)
- SPAST (spastin)
- SSTR5 (somatostatin receptor 5)
- SVIL (supervillin)
- TAS1R2 (taste 1 receptor member 2)
- TAS2R13 (taste 2 receptor member 13)
- WNK1 (WNK lysine deficient protein kinase 1)

GO term: positive regulation of cell division
Any process that activates or increases the frequency, rate or extent of cell division.
Identifier: GO:0051781
Synonyms: up regulation of cell division; up-regulation of cell division; upregulation of cell division
Parent terms: is a positive regulation of cellular process; is a regulation of cell division
Regulates: positively regulates cell division
Child terms with annotated genes: positive regulation of cytokinesis (47); positive regulation of somatic stem cell division (1)
